# CREB3 (cAMP responsive element binding protein 3)

Organism: Homo sapiens
Source: ChEA3 tissue library, breast
Content: genes co-expressed with the factor in samples of this tissue

Co-expressed genes (300):
CLTA, FDX2, DCTN3, STOML2, POLR2L, PLIN3, MCAT, HINT2, ALKBH7, GADD45GIP1, NUDC, SRA1, SIL1, TIMM13, DDRGK1, SNX17, GRHPR, CCDC107, ADPRS, CUTA, SLC25A11, MRPS12, EBNA1BP2, ELP6, RAB41,
LRRC42, ZNRD2, SHB, NAXE, NDUFS5, ATOX1, PPP1R7, AK1, MSRA, TMED1, PFDN1, TRAPPC3, CISD3, RRAGA, LSM10, URM1, EIF3I, ZNF593, TMEM11, CAVIN3, BFSP1, SIGMAR1, RPS19BP1, ANAPC11, ELOB,
TOMM5, FKBPL, HTRA2, PHF23, UBE2J2, HSPBP1, PFDN2, MED8, DNTTIP1, MANBAL, PUSL1, NDUFA8, CUEDC2, BLOC1S1, GTF2F1, MALSU1, UBL5, RER1, NELFE, APTX, CCDC71, DCPS, FIBP, MRPL16, MANF,
SAC3D1, LY6K, PRDX4, TMEM14C, PXMP2, NENF, TMED9, PSMD8, R3HCC1, CCDC167, ACOT7, PET100, MRPS6, SEC61G, COPRS, THAP3, DRAP1, EIF6, SDF2L1, LAS1L, CBR3, MRPL14, PSENEN, YRDC, GRPEL1,
TMEM256, SLC16A3, C1orf122, TMEM147, NTMT1, UQCC3, CENPW, POC1A, FAM32A, SAP30, UBE2L3, PET117, FTSJ1, STK16, NPC2, LGALS1, AVEN, PPIH, CTU1, MED19, MRPL54, CYB561D2, BCKDK, ORMDL2, NDUFB11,
PMVK, SYCE1L, APEH, TXNDC17, GEMIN7, MRPS15, PTTG1, MAGOH, BUD13, HINT1, CHID1, ELOVL1, MRTO4, CHCHD6, LSM2, OVCA2, LAMTOR2, PAFAH1B3, EID2, FANCG, TSPO, MYDGF, TIMM10, PFN1, ALKBH3,
CHMP4B, NDUFB7, PRADC1, PIMREG, PSPHP1, NAA10, LENG1, MRPL17, DNASE2, ERI3, HCCS, AP2S1, RNF187, SNX8, S100A3, VCP, KTI12, EMC6, TMEM223, PLP2, NDUFA2, ERP29, YKT6, STAC, CDK5,
MRPL52, MRPS24, CBR1, EVA1A, DYRK4, MRPL4, PINK1, GABARAP, FAM174C, GCAT, SEC61B, FZD2, UBA52, SIRAL1, SNAPC2, MRPL51, THYN1, SAT2, PMM1, SNRPC, CHCHD2, SNX7, EXOSC5, MED27, CCR10,
HSF2BP, REXO4, YIPF2, CCNQ, EMC7, MRPL34, UQCRC1, PDZD11, NSDHL, FH, ECI1, LSM4, MRM3, UBE2M, C19orf53, DTYMK, MRPL23, PELO, RPL36, AF131216.1, FKBP2, PSMB6, CHCHD1, MRPS18B, GSTO1,
HPF1, JMJD4, FOXD1, KEAP1, RP11-694O4.1, RP11-356M20.2, PSMA2, AURKAIP1, CHMP2A, ATOSB, CFL1, ME2, POPDC3, ANXA2, ITPA, S100A6, CCDC124, CIAPIN1, PIN1, C11orf98, TCEAL3, ALG3, MGAT2, ETV2, MPV17L2,
TIMM22, TXN, GPATCH4, ECE2, VKORC1, PFDN6, RANBP1, SPDL1, APEX2, EDEM2, ERCC1, MELK, CLIC1, PGLS, CKLF, ATP6V1E1, NDUFAF2, AIP, COA3, MRPS18A, SNRPD2, PPP1R8, PSMB7, ARF4, RNF167,
CDC20, CSNK2B, AC002398.9, RRP36, TIMM23, ACAT2, PPP1R14B, DNAJC8, EIF2S2, BABAM1, HMGN5, HRAS, YBEY, KDM4D, ACTG1P20, FCF1P2, COX7A2, ETHE1, PGRMC2, RAB34, ING2, MRPL37, BCL2L12, RTL8C, MED31
